Organism: Homo sapiens
Source: TFLink, small- and large-scale evidence (part 2 of 2)

Targets, continued:
PIP4K2B, FBXW7, VWA8, TFR2, RBM28, RUSF1, UTP6, PPP5D1P, FXN, GGH, RNF19B, TBC1D19, SENP5, SBNO1, TPK1, DENND1C, LMBRD1, RPL27, F3, SLC44A1, TRUB2, MYD88, TARS1, ATP6V0D1, SAMD8,
MCTS1, DMAC2, DCPH1, PMPCB, CUX1, SLC6A15, SUPT5H, CCDC92, HSPD1, TMEM69, NACA, PRKAB1, BEND3, SKA2, HEBP2, ZMYM5, EXO1, VPS25, KRT8, CEP126, ZNF444, TTC39A, URB2, A2M, GCAT,
SCG3, ATRIP, HLTF, SCAMP3, STXBP4, CREBBP, TMTC3, CPB2, NRN1L, LRRC40, CEP15, AHCYL1, TEX2, DLGAP4, MRPL12, RFC4, GCSH, LUC7L2, SAP30, CHPF2, NFKBIA, MORC4, COX7A2, SLC20A1, PXDC1,
PTGR1, NIP7, TRIM50, ADA, C2CD5, AGBL5, STIP1, RIT1, GRM1, ABHD16A, TCEA1, COG8, TTF1, POGZ, MRPL54, METTL18, SNX18, IMPDH2, HOOK2, PROCR, ANKLE2, FBXO31, TLN1, G6PC3, EXOSC5,
POLDIP3, RAB35, WDR75, CBFA2T2, RWDD2A, NVL, TICAM2, CGGBP1, MRPL15, VPS53, ZNF783, PIK3IP1, UBE2I, PKD2, ZMAT2, ZNHIT2, GPCPD1, SCN2A, AMBP, TEX10, CCT2, ZNF516, PEBP1, RELT, ZNF205,
HNRNPC, C12orf76, VSNL1, GRIN2C, RPH3AL, NR2F6, SF3A1, NR2F2, CCDC124, NSA2, ATXN7L2, GTF2B, PSMC4, CARMIL2, MIPEP, GLRA1, CCL16, GK5, CIAO3, HIRA, SNAP29, TSNARE1, ZNF548, SSX2IP, COQ8B,
SMAD4, UBFD1, MAPKBP1, AP1M2, EIF5B, CRIPAK, MED13L, SPATA2, MAP3K13, ZNF552, DNAJC7, ZNF696, NTAN1, MOB3C, TUFM, POLD3, EXOC2, TUBB4B, TMEM43, USP32, LAMTOR3, VPS33B, CPNE3, CHKB, MTHFR,
FAHD1, RASSF4, FBXL6, MRM1, STRADB, NKX6-3, HSP90AB1, MOCS1, SPOCK2, PSMC2, WDR27, SLC17A6, USP37, PGM3, TGM2, NEIL3, GABPA, MKRN1, SPDL1, FKSG59, ANKRD13D, MCC, LATS1, NCOA7, COPA,
SDR39U1, CAB39, ERCC1, GIPC1, PTPN12, CUL4A, LDB1, ZNF416, PAXIP1, DNAAF5, EZH1, ATXN2L, SERP1, KYAT1, BET1L, ZNF773, C5orf15, PCSK1, ANKRD34A, CASP9, TCEA2, ACTL6B, HAUS6, UBA2, PGAP3,
DTD1, COQ4, BCAS3, ELAVL1, FUBP3, MAFF, CHD4, CDC42SE1, AGAP3, AKT1S1, PVALEF, TEX261, PPM1N, ACIN1, TSR1, PRRG2, PCED1A, USP31, TIGD2, SWAP70, SIX4, ST3GAL1, NACC1, TXNDC11, P2RX4,
ZMYND10, DTWD1, TMEM232, ZNF354A, DNASE1, CCDC102B, RNASEH1, ALAD, GLYR1, CHCT1, ACVR2A, SH3GL1, GZF1, TBCD, KLHL22, PIGZ, TOR4A, IPO9, FOXRED1, MEIS2, TBC1D13, TMEM9B, CBLN3, S100A11, VTA1,
AP5B1, AP4E1, HRCT1, NOL7, BORCS8, POLR3C, RPUSD1, MGME1, RPS6KB2, COMMD9, BCS1L, ETHE1, PPP1R12B, CCNG2, SETX, SEPHS1, KIAA1328, CISH, MED24, POTEF, C19orf53, ZKSCAN2, RPL5, LTBR, MISP3,
PTDSS2, MKKS, FAM187A, AP3B2, BLTP2, SF3A2, CHST12, ZNF575, PFN2, IGF2, LZTR1, MED8, POLR3F, SPEF1, INSR, MFF, TRAF1, RPRD1B, ERCC6L2, LAMP2, CCDC22, MSI2, HMGN3, SH3BP2, PCNX1,
PGP, EVL, SLC38A1, MCUR1, PIGL, N4BP2L2, PIGB, DOCK8, POLR2C, RASSF7, SUV39H1, ZNF3, EXOSC8, PPIL3, STK25, DNAAF3, BCORL1, TTC4, GPS2, DIP2A, PSMF1, CACNB1, PSMD5, ITGAE, OSBPL8,
STK4, FBXW8, PLIN2, STX16, ELOVL1, SSC4D, ZCCHC14, TSLIG3B, USP6NL, NANS, SLC2A2, CELF3, MSL1, SDHAF2, RNF41, GUSB, EXD1, MAP3K1, JPT1, HES6, LRP12, FBXL20, MYDGF, RBBP6, HDGF,
TXNIP, MORF4L1, CYP3A43, TPRN, ERI2, HSD17B14, GPC6, PDIA6, SLC9A5, MRPL50, EIF4A2, EP400P1, STC2, BIN1, ZNF329, DCP1A, INTS7, MRPL47, SZT2, OXTR, TMEM38B, ANGPTL8, BFAR, MAP3K6, XRN2,
SAMD10, DNER, TIMM23B, CUTA, USF1, HSD17B4, DPH5, HDAC6, ORC4, SLC39A13, FAM117A, RIC8B, TSC22D2, ZNF491, DDX18, GADD45GIP1, PHB1, MANBAL, FASN, SNU13, ZC3H12A, TAS1R1, ABL1, RBM22, CALM1,
SF3B5, PSMA6, GPHRB, ST3GAL4, ROCK1, PPP4R3A, PTBP1, NYAP1, CTIF, SLC2A4RG, CAPN15, SPHK2, RBL1, PROSER3, ZFP62, CLASP1, ZC3H15, BICD2, SH3RF2, CDKN2AIP, ZBTB18, SLC25A51, TGFA, NGRN, CDR2L,
PWWP3A, CRACD, URI1, YIPF6, GBA1, CCN2, RPA3, ALG1, RCHY1, GIT1, SMURF2, TEAD1, RNF14, MATCAP1, TIGD4, FAM237A, C19orf12, ZNF185, IPPK, ZFAT, MCMBP, PYROXD2, BTBD1, AKT2, ERN1,
ANKHD1, MCM3AP, ASPSCR1, CCDC86, SPSB3, ZNF641, NOL6, TMEM8B, TRA2B, STYX, CPNE1, MDK, NDUFC2-KCTD14, UBE2V1, AKAP19, ZBTB35, ATP6V1G2, RAD17, ARHGAP44, NDUFB3, ZNF18, YKT6, MRPL46, C1QBP, MRPL45,
MRPL4, CCNQ, ZFAND2B, PJA2, RESP18, ALDOA, MTX3, MED18, TEN1, NBPF9, DCTN2, ZNF543, GRIA2, LIG1, VCPKMT, MLEC, ACTN2, FBXO4, ARHGAP24, FANCG, SNRPB, ABHD11, COIL, ROBO3, CASP10,
ESYT3, ZFAND2A, UBE2F, RPS7, FBXW2, UBC, SWI5, GFI1B, GAMT, ZNF23, TRMT112, ILF3, NLGN2, FBXL4, PXMP2, TXNDC15, GTF3C6, IER5L, CFAP20, COA5, CHCHD1, RPL24, PRPF31, ANKRD20A4P, NINL,
RNH1, AASDH, RTN4R, OVCA2, TTLL12, THAP6, ATG101, SEC13, PHF20, SMOX, HS1BP3, ZFAND3, HMGN1, ATF4, C1QTNF1, INIP, OGFOD3, SUPT3H, GSDMD, PHPT1, NBEAL2, JAK3, SEMA4G, UTP11, LSM2,
NUP153, CUL3, MDC1, COPS4, SEPTIN10, CERS5, SEMA6A, IRGQ, AAAS, BRWD3, EXOC1, PFKM, UGDH, PARP1, NOM1, BCAM, TFRC, PARN, KDM3A, OSMR, RPS4Y1, C3, GPC1, RXFP3, EIF4A3,
PI4KA, NARF, KLF6, TIPE1, NFIL3, FANCD2, DIDO1, GOLPH3, SLC12A1, KDSR, PRSS48, TMEM132A, MARCHF9, COMMD1, DUSP11, SRRM5, COPS8, HIF1AN, PLEKHJ1, EIF4G1, UBE2J1, RPTOR, GPC3, YARS1, TRADD,
GOSR2, HSPBAP1, KLF11, THAP12, TSGA10, KLLN, VHL, SNRPD1, IDH1, LY6G5C, NPHP1, OSGIN1, TXNDC17, NOL11, SAT1, MAP4K3, VPS72, TMEM192, H2AZ2, AGXT, DHX8, THAP4, MTHFD1, ACSL3, SEC24A,
FBXO6, TESC, C7orf25, MRPL17, RGP1, TMEM170A, CLOCK, DDIT4, CRYZ, PATZ1, NUP54, SHFL, RPS10-NUDT3, NIBAN3, TRPT1, NELFA, VARS2, TRAM1, ENO2, GET1, IQSEC1, COPB1, GOLGA1, CHST15, SETD3,
ZNHIT1, RBFOX2, ZNF721, ALCAM, KHNYN, RRP1, ANKS3, EXTL3, ZNF460, MYLK, SNX9, RAB3GAP2, MALT1, CPLX2, SMCHD1, SEL1L3, RCOR1, DNAJC10, NDST2, ZNF165, WWC3, SLC25A16, ADORA2A, UCHL5, MEF2A,
ATP5MC1, ELF1, SURF1, MGST2, ESAM, EIF1, ISOC2, PPP1CB, PUF60, LONRF1, CEP95, RESF1, BRMS1, KDM5B, YAP1, PLCXD1, GIN1, RRAGA, CHD1L, NAA15, SHARPIN, MBD2, ZNF624, MACROH2A1, SIDT2,
TRAPPC9, GALK2, UBE2B, SRPK2, VPS13A, NFYC, RPS6KA5, TPR, ZDHHC4, CLCN6, CAMTA2, CCNP, EIF3F, XPO7, SRR, PIP5K1A, VAMP2, PRDX2, TMA16, MFSD8, C3orf38, RGS20, XKR9, RPL12, MLLT1,
PTPRH, SLC75A1, TATDN3, ASMTL, NFE2, KDM3B, TMTC4, ABHD17A, CPD, MIB2, ZNF337, RHOQ, LMNTD2, PSMD8, ZNF500, NAGPA, CARS1, FAM120B, HMGCR, ATG3, HDAC2, G6PD, ARL16, SIAH2, NUF2,
RAB40C, HAUS5, ZC3HC1, HTR5A, MT2A, DBF4, SLC38A10, MDH1B, TSNAX, SLC9A1, RIC8A, YBEY, SETD2, RELA, NSUN2, ZNF529, RGS5, SNRPD2, RPS19, ZNF497, ELP2, ATMIN, NOP10, HPS3, THTPA,
SERPINA10, ACTR6, CBY1, RRP12, POM121, TRIT1, DZANK1, TSEN54, BPHL, MAFB, RND2, TMEM135, HJV, HSDL1, ACOT2, GFM2, SAMD11, ZNF827, NXF1, RETREG2, SENP6, CCNH, LMF2, GMEB1, WBP4,
CCDC88A, ZNF268, GARS1, GLUD1, PARP10, ITPKC, MIDN, SNRPA, SIK3, RHOT1, IRF2BP2, LZTFL1, WARS1, MLLT10, ID1, C5orf24, ANAPC16, ZZZ3, HNRNPUL2-BSCL2, SAFB, ASB13, FAM220A, CHRNB1, TTC9C, CENPB,
TPH2, USP30, ADPRHL1, R3HCC1, IFNLR1, SCLY, ZFYVE16, PSMD9, STOML1, PRPF18, STYXL1, CARS2, SHC2, USP36, UEVLD, ARMC1, HACD1, PTPRN, CYB5R4, TRMT13, MARCHF10, RSRC2, COPZ1, OPLAH, LDHA,
CCN1, PIK3R4, USP48, FOXQ1, PRKDC, SRRT, C12orf57, SMIM24, SPHK1, NPAS2, GATAD1, SNUPN, DNPEP, R3HDM4, HMOX2, UGCG, RPL23, PHF21A, RAB1A, SLC25A37, HSD11B1L, ISM1, PTPA, TPGS2, UQCC6,
ARRDC2, FNIP2, NAP1L4, SURF2, MFSD12, UTP14A, TMEM131, CFAP206, CAST, SCAP, POGK, VWC2L, EXOSC3, NAMPT, CRIPTO, NKTR, EIF2A, ZNRF3, TNS1, ZNF787, PCM1, C1QTNF6, COG3, PTGR3, HID1,
MYO1B, NAGLU, ATP5F1E, ACTMAP, MORC2, TDRD7, HGD, DPM3, PRDM10, ETF1, L3MBTL1, PAWR, RNF24, FAM186A, P2RY2, PRDM9, PDLIM3, NAT8, AOC2, RBM7, LAIR1, KDM2B, MAST3, TMEM167B, UBE4A,
MELTF, NDUFA9, ACTN4, XRN1, LTO1, MEF2B, C5AR1, HDAC11, MNAT1, ERCC4, MTCH1, GPR21, DNAJB2, XPNPEP1, MAPKAPK3, PPARD, U2AF2, MAGOHB, ABTB1, PKD1L2, SLC51B, RORA, ACLY, SERPINB6, HGH1,
UGGT1, GGA1, RBMX, MRPL40, RPL21, BCAP31, UBE2D1, PCLO, SMIM26, UGT2B4, ATG5, MBTD1, FYRD1, MIX23, ATP6V1H, PARP3, ADGRB3, PPFIA3, AURKA, USF2, TSHZ1, PDGFC, SEC22C, POU2F3, UBE2E1,
CDIPT, BRF1, ITPRIPL2, TSC2, POU2AF1, FBXO34, YIF1A, FOXA1, IL6R, ZNF782, GKAP1, ESPN, FBXO25, DHRS11, RBM4, DSP, C18orf54, SAP30L, SYN1, AZIN1, TSPAN10, TRPV2, CIAO1, ALG11, DIMT1,
ZNF232, NUMA1, PRPF6, REV1, METTL8, RNF111, CCAR1, SESN2, ATAD2, AREL1, MASP2, STK40, MED14, ZNF438, MKLN1, TBCE, LRRC75B, PHF13, TRIM44, HS3ST2, ILK, LRRC61, QRSL1, NFKBIE, RAD52,
KMT2D, GXYLT1, CCAR2, TGDS, ERCC5, PREX1, CBX8, DYNLL1, SYNJ2BP, PRKRIP1, CDK5RAP1, DCBLD2, TCTA, CDH24, TVP23B, SUN1, DBNDD2, ZNF518A, ARHGEF1, TMEM129, GDF15, ZMAT3, RINT1, RETSAT, CTDP1,
USE1, RAB21, CFAP263, RGS2, MARVELD2, EEIG1, NDUFAF1, ZDHHC5, C1orf122, GMFB, DPY19L4, RRAGC, NUB1, CLK3, NDUFAB1, TMEM33, PLIN3, TSSK6, TEDC2, KRTAP3-1, ITGA9, POP7, SGPL1, SEPTIN8, SYNJ2,
SBDS, SPATA20, REXO4, CFAP52, HAL, XBP1, DISP2, ZNF10, NRSN2, FOSL1, BMPR1A, DHFR, TLK2, OTUD1, PRKAG1, TTC27, ATAD5, S100PBP, TREX1, AKAP1, SSR1, PTMS, SNAP23, PLEC, ZMPSTE24,
EOLA2, AP5Z1, SYTL1, MAPKAP1, ITM2C, CGRRF1, SEC61A1, CABP1, PCGF3, MARS1, SLC67A2, ETV4, GOSR1, NKIRAS2, FN1, JADE1, NFKBIZ, SPAG4, FAM13A, CACTIN, MTERF1, STEAP1B, HDAC7, CIAPIN1, UBAC1,
AKAP10, IKBKG, HRH3, ARHGDIA, TMEM14C, KRT10, GPR6, CSTF1, TP53, C1orf53, IGLV9-49, KIFC1, PRR14L, PDHB, CDC34, SIX5, PET117, SLC5A3, H6PD, DGCR8, USP12, APOO, LAMB1, TMED4, IGLV1-51,
ANKRD50, UGT2B10, NCOA4, ARID1A, KDM4D, RCAN1, TOMM5, KRABD2, ARHGEF2, POFUT1, CCDC57, MTERF4, GGA2, SAR1B, POLRMT, ACSL6, PACSIN2, PNPLA6, ZNF629, SUGCT, NCAPG, USP15, CCDC66, ABCC6, KLHL23,
RIGI, TELO2, ACTB, NSMCE4A, ZNF7, ZNF385C, TRIM74, ARFRP1, RPL13A, ATF7-NPFF, TOP3A, HSPE1, PRDX1, COA3, PCBP2, BIRC5, TP53BP2, PSMD14, FCSK, ATP13A1, FAM227B, JMJD4, ZNF540, MRPL14, CPPED1,
TMCO1, CLDND1, BSX, ANKRD1, SQSTM1, ANKIB1, NOMO2, EAF1, TMEM82, SLC22A31, CYP51A1, ADSS1, SH3YL1, NUP58, ITGAL, CASTOR3P, SBNO2, ADRA1D, ZNF778, COMMD4, ZSCAN9, PANK3, AIRIM, PIK3R2, SMAGP,
EPN1, SF3B6, MPI, RCL1, SGCE, UPF1, PCDH9, RPS27, ARL14EP, GOLGA8A, RHBDD2, STK24, IFI6, MRPS14, NDUFC2, SEC14L5, DNAJC19, SH2B2, TMEM68, OPA1, KIF13B, C14orf93, TRNT1, PAFAH1B1, DHX30,
IL5, SNRPC, CRYGC, ZNF549, SCNM1, RFC5, TAOK1, DERL2, IPO11, RB1, FAM133B, TNPO2, TMEM41B, NAT10, CDC6, AP3S2, MALSU1, ABCD4, CHMP4A, GCGR, MTHFD1L, TLNRD1, KLF5, SC5D, MRPL39,
ZNF148, RAD51B, STK32B, PAK2, PERP, SEC31A, SDCCAG8, HCN3, TXNRD1, PML, HAMP, PLCD1, WDR45B, BRI3BP, DBN1, DYRK4, MATN1, MTA1, MOCS2, ADRM1, RNF149, RNGTT, NHSL3, ZNF432, PITRM1,
PLD3, RILP, GTF2A1, MED17, SNX33, RNFT2, BCAR1, ARL6IP6, PLCB1, PPP3R1, SULF2, RNF130, SNX24, MCFD2, IL1RN, MAPK1IP1L, UACA, CASP2, GRHL1, TRIB1, ETV3, XXYLT1, ING1, GRIN2A, PLK1,
DDX55, ARL2BP, RSBN1, ERLIN2, CABIN1, PPP1R37, SCRIB, YBX3, SNAPC4, SMIM14, EIF4A1, RSRP1, CLCN3, THRAP3, RTN4IP1, OXA1L, ACSS3, ANKRD36, SMG8, DXO, TLK1, SPTAN1, IRF1, TMEM120A, COL27A1,
SULT2A1, SAR1A, PPID, TAF1C, ZNF408, CRELD1, CNEP1R1, ACOT7, HEY1, TMEM62, LEPROT, THAP8, ZC3H7B, BUD13, MAMDC2, SAMD4B, KMT2A, ZNF649, PCCA, FCHSD2, ZNF865, TGS1, SMIM29, RPL3, FKBP3,
SLC71A3P, PLAGL2, RIDA, CEP89, RAB29, ACOX3, LRRC27, IQCN, TAMM41, FOSL2, WRNIP1, RNPC3, TMTC2, DSTN, VTN, FAM32A, PTPRG, ZNF514, ICE1, TUBA1B, GNPTG, ZNF101, RFFL, SPEN, PEX11B,
UBR3, SUGT1, CIC, MITD1, UQCC3, DEK, RASSF1, EIF3K, RPA1, AXIN1, SRPRA, FBF1, ZNF623, KLHL12, CC2D2B, FAM86B1, MGA, UTS2B, CFAP298, GNAZ, ZNF878, AHDC1, RBM26, KRR1, PPIP5K2,
UBE2V2, ZUP1, BMP1, CA5A, TIGD5, ARGLU1, NR4A1, PIGO, IGFBP1, C11orf68, NUDT8, TPGS1, EPS8, USP19, SCRT1, STARD6, ZNF264, CAPNS1, NPLOC4, ZNHIT6, CENPM, EMX1, ANKRD52, ADAP2, SLC35A3,
SMPD4, EIF3A, ITGA2, CDC26, ASXL1, MACROD1, COPS5, KNOP1, UAP1, RNF166, EBAG9, ZNF143, H1-2, KIF21A, KDM2A, EPOR, ABCF1, STEAP2, UBR4, DNAJB1, CADM1, CRK, CXorf58, TNFAIP1, TOM1L1,
NEURL2, TIPRL, POLE3, SRSF9, SYDE2, CHERP, NDC1, VIRMA, TCF3, GCC2, FADS1, WDR18, PSMB7, LYSMD1, ZNF221, YPEL1, PDXK, ASB8, PNMT, DCAF13, ULBP1, CEP70, USP8, VKORC1L1, ARHGAP1,
NDUFA10, PLAA, USP39, ZDHHC17, AP1G2, SLC24A1, TTC13, PGAM5, SRP68, PIGC, RORC, SLC23A1, FGD4, UNC80, POP4, VPS29, ELOA, RGS3, RNF4, SH2B1, DNMT3B, KAT6A, PNISR, GRIFIN, ATPSCKMT,
HECTD3, GADD45B, MRPL20, OSBPL3, RBM34, SOWAHC, SVIL, SRD5A1, PPP6C, PDLIM1, UBE2G2, SERTAD2, NEK5, CSRNP2, USP44, FAM53B, PIK3R1, RBM38, WSB1, GNAT1, ZBED6, GPR160, TET1, PPP1R8, TCEANC,
FAF2, LIN7A, ALG5, IFNGR1, ARHGEF17, TNRC6B, SHOC2, ASCC2, SOS2, NOXA1, ARPP19, SLC49A4, LAPTM4B, SSU72, CCDC47, SPPL2A, KCNC1, SLC35A1, RPS21, ZNF891, LETM1, RABGAP1, RASGRF1, JUNB, MRPL3,
EP300, ATP6V0C, ZNF646, ZSCAN22, HSPA1A, BICRA, PIWIL2, DHDDS, SIRT1, CAPN1, NUFIP2, STXBP5L, PSME3, FAM43A, PKIG, ZNF346, ZFP91-CNTF, TOMM22, TERF2, ARHGAP29, CFAP77, DCAF1, SPRING, LRP6, ACTG1,
ZNF521, CTSD, ERBIN, CEP135, HELLS, QNG1, SLC39A6, HYCC2, NEDD4, CTXN2, RPL17, IDI1, METAP1D, BCAS2, CYSRT1, ZNF589, OSER1, HASPIN, PRSS27, SPIN2B, GTF3A, KIAA0753, PALM, EDF1, CETN3,
FAM193A, NMT1, TAF3, RNMT, BKGD, NAE1, GGPS1, RHBDF1, AKAP17A, TLE6, AGBL2, API5, CPSF7, NR1H2, BTBD2, TIMM23, ATF3, PGLS, POLR3B, PDRG1, PSRC1, PHAF1, PCDHB13, VPS16, H3-3A,
CUL2, DNMT3A, CIB4, MPC1, AARS1, ATF1, APMAP, DDOST, LRAT, NRP1, CRLF3, TRIM33, UQCC4, CHP1, SPRYD7, NIPSNAP2, COQ5, SUPT6H, STAG3, HDAC10, DDX5, CISD3, SUMO1, SLC26A2, CCDC91,
C16orf86, UNC50, PSMD12, E2F3, MRPL9, DEAF1, TGIF1, CUL1, SLC7A7, B3GLCT, OVGP1, RRAS, ZNF740, CMTR1, REPS1, ACVR1, IFT20, FCGRT, TRMT61B, IPO13, MDM4, WASHC4, NEDD4L, SGSM2, MCM10,
MICAL2, SNX11, LMNB2, MSH3, SLC12A7, MSRB1, EIF3D, ZNF354B, ACTR3C, LUZP1, GPBP1L1, THAP7, TICAM1, CNOT6, UBE2N, WDR1, TRMT10C, PSMG3, USHBP1, OTUB2, CCDC82, DPP9, ZBED4, DNAJC8, WDCP,
SCNN1A, CANX, CSHL1, BUB1B, PRKAB2, RGS14, VNN3P, GTF3C3, KATNA1, ASGR1, ZNF775, PHF1, POMT2, PIP4P1, SPMIP4, MERTK, ITGA7, AARS2, ZBTB40, CKAP4, TRIP12, VPS13D, RMND5A, FGF21, GGNBP2,
ERLEC1, SIAH1, UBR5, CSTPP1, RARS1, ACO1, CFAP74, TAF2, C9orf43, SIN3B, UBN2, AEN, CHRNA4, CTSC, ZNF598, BCL2L11, RHPN1, PHF12, SRA1, FAM222A, MTRF1L, IFNAR1, PDZD9, CPEB3, ENTPD6,
SMG5, STX3, MAP3K11, ZGPAT, ASL, FILIP1L, POLR2I, BAZ2A, RPE, ALYREF, SLC25A36, ZER1, MDN1, YIPF2, KIAA0232, TMF1, MYL6B, CFAP43, CDR2, ANXA2R, KLF13, CCND1, INTS2, PRPF40B, CST5,
SACK1H, CHPF, VWA1, ETFA, RBCK1, ARFIP1, RTTN, MRPS18C, PKN1, ZNF286A, SLC25A38, RPL17-C18orf32, SGTA, ZKSCAN3, PFN1, PLAG1, PFDN5, VPS39, LZIC, ANAPC10, ANKRD11, HPN, DERPC, WWP2, TDP2,
VMAC, NOL4L, SNRPD3, ANXA9, ARFGEF2, RPL36A-HNRNPH2, R3HCC1L, CDC42EP4, NLRC4, HSD17B11, HRAS, TASOR, DYNC1LI2, G3BP2, AQP3, CLPP, SENP1, C2CD2, LONP2, FAM20B, CROT, PRELID1, TMEM87A, PTK7, PTMA,
CCDC126, CBX1, CAND1, SLC25A39, TGFBI, CALM3, TJP2, CCNL1, CENPT, ATP5MG, ELP5, FST, B3GNT2, IL40, ZNRF2, PPP1R3B, USP42, CRTC2, TAFA2, BLOC1S6, ZNF473, FTH1, NSL1, QRICH1, ESPL1,
CABLES1, H1-4, TRIM65, EXD3, PGK1, KHDRBS3, ADO, FAF1, DCAF16, TMEM14B, WDR74, FBXO11, FRS2, ENKD1, CPNE8, TBCEL, ARMC5, FASTK, MED13, CNOT9, DNAAF1, EIF2B2, PPP1R15B, MBTPS1, BDH2,
MARCHF7, TUBA1C, MRPS15, SEZ6, KLF16, CREB1, STX6, CARD19, CFAP65, HCCS, BBIP1, ARHGAP11A, SLC2A9, TTC14, FAM229B, ATR, NPC2, GSE1, CDAN1, SDHA, USP24, ZNF213, POLR2J, DLG1, ARHGAP11B,
BAP1, SHQ1, DNAAF19, TIMM44, CASP4, SEC22B, MBD3L1, IER5, ZNF605, SLC25A45, SMC1A, CHIT1, CYBC1, USP3, ARSB, MATK, USP45, HGSNAT, DUSP7, CASK, CD8A, SLC12A4, METTL25, CDC73, FANCA,
LRRC1, GRK3, NCSTN, CDIP1, MIXL1, PPCDC, ADCK2, NUP98, IRAK4, TMX1, CFAP97, GTPBP4, GLOD4, MECR, RMDN2, EFL1, RAB43, ATP5IF1, DNAJC25, SURF4, DCUN1D5, KLHL21, MRPS34, IFT80, PRKN,
ZNF800, AP1G1, DDX41, LRRC46, PIKFYVE, NELFE, POLR2K, PDK4, BCL6, PRXL2A, ADPRM, MIDEAS, ANGEL1, SLC39A4, LRRC41, FOXA3, TAF11, ADAT2, FOXN3, PLXNB1, SNRPE, SPTB, CTDSP2, FAT3, AP1M1,
HNRNPL, RAPGEF1, NRL, PIGK, XPC, TOR1AIP1, CHMP1B, NDFIP2, DGKZ, DVL1, ANKRD16, ESYT1, CDK12, PRPF40A, ABHD18, SLC25A12, ABCG5, KCNJ11, PPIH, EOLA1, FYN, PSORS1C1, HSPE1-MOB4, U2SURP, RPS15,
BRAP, EHHADH, MRPS28, IGF2BP2, PARD6B, TM2D1, FTCDNL1, MDM2, PIK3C2A, HOXA13, SOCS3, SLC44A4, CCNT2, ARL6IP4, SF1, DVL3, SLC14A2, TGFBR3L, SPACA6, RPS8, TTI2, CTSB, UNC13B, GID8, PPM1H,
TMEM182, TOX4, SPOUT1, SFN, GTF2H2C, MIMS1, SPAG8, AGK, LAMP1, UBL7, PDE8A, FAM53C, UTRN, FSD1L, ZFPL1, MTG2, HDAC4, FPGS, METTL2A, GLIS2, NKAIN1, INPP5F, CLNS1A, C5orf47, ZNF146,
PYCR2, SSR4, DMXL1, IFRD2, PHF23, SLC14A1, VPS26C, EPHX1, ANGEL2, HSF2BP, USP38, DOT1L, SNAPC2, SSRP1, PSPH, USP9X, PHF7, NABP2, ARPC1A, NEUROD4, STAU1, MASP1, ST6GAL1, SRCAP, ABHD14A,
SERPINB9, C11orf71, LYRM1, POLR2H, HARBI1, MBTPS2, MMP15, HMGCL, GAN, TUBGCP3, ATG16L1, PER2, MAZ, CREM, SNAI1, PKLR, TAPT1, UNC13A, CATSPERG, CCDC9, DBI, GFER, ZNF846, PRRC2A, C1D,
ZNF805, GABARAPL1, GEMIN7, UGT2A3, SPON2, ARF3, ZBTB39, BUD31, YWHAH, AVPI1, ARPC5L, FBXL19, HNRNPF, RSL24D1, ABCA1, BFSP1, AHR, CALB1, STAT2, ZNF428, OGDHL, TTC21B, LRRC23, DNAAF8, TUBGCP2,
ARB2A, IFT140, MOGS, GPR158, ZNF367, CHRNB2, BICDL1, TBC1D2B, MIOS, KANK1, PRDM8, NEIL2, NSMCE3, RPEL1, SLC35A5, GON4L, PSMD2, ORM1, MZT2B, HDAC1, DDX1, NCK1, RSBN1L, ERF, CNPPD1,
LRRC58, LMBR1, TP53INP2, NDUFA12, GGA3, AIP, MAMSTR, MTMR9, GRPEL1, PPM1A, BATF2, SAP18, MAST1, NDUFB5, RNF168, CERS4, HEMK1, RNF214, MRFAP1, RBM45, ESF1, SEH1L, ACSM2B, UBE2H, HAAO,
ZNF669, GPKOW, AMER3, DDX46, CCDC43, ZFP41, ADRA2C, TMEM187, ELP1, C6orf120, CNTNAP1, NECAP2, MAFK, LRMDA, ZNF791, TJAP1, ZNF687, RANBP2, CDK14, XRCC5, TNPO1, GUCD1, CEP350, NME1, EXOC5,
TRIM35, DRAP1, PSMG4, FLNA, RERE, TF, KLHL5, MAPK14, ZNF461, RAB8B, CBLC, ORAI1, MAIP1, BOD1, CWC22, DENND5A, FOS, SCO1, ARHGAP45, TBC1D8, PSMD11, RANBP9, VSIG10, ZNF286B, DOP1A,
TTC8, RASSF3, RAB27A, HERC4, PPIB, USP2, SOX6, REEP5, LOXL3, PNPLA7, BORCS7-ASMT, ASNSD1, ZFHX2, PLS1, TNKS2, SH3PXD2B, KAT8, DENND4B, FNDC3B, LIMCH1, USP16, ARMC9, ENO3, FBXO24, WAPL,
GNB2, LACTB2, LRRFIP2, PRR11, MRPS6, SNRPA1, JTB, GOLGA7B, TEX14, SAXO1, ALDH7A1, CDKN2C, SMURF1, DDX51, HMGXB3, NOSIP, ITGA3, CCNJL, IFT46, BAG3, RAN, QSOX1, CSNK1G1, TRIM27, IFT70B,
NUCB2, ARK2N, ZNF808, VCF2, NDUFAF6, CHMP3, FAAH, LYSET, THUMPD1, MRPL52, STK36, PSMB6, POMP, EEF1AKMT4-ECE2, ZNF142, ADPGK, EPS8L3, DYNLT2, H4C1, HEATR5A, QARS1, ZNF25, PTPRU, CTTN, SUPT4H1,
TUBGCP6, AGFG1, CHMP5, TFB2M, TXNDC5, IRF2BP1, HES1, PPM1G, SLC22A23, KNTC1, IRF2BPL, LRCH4, ZBTB45, FANCM, MUS81, SORT1, SPNS1, SULT1C2, NFE2L2, ATP13A4, ANKUB1, PHF19, CADM2, ALB, PAQR4,
ARRDC1, DEXI, TBL3, ERLIN1, BCL9L, FIRRM, MTCH2, RPL37, CLCN7, ATP6V1E2, TSFM, DYRK1A, RGL2, ADPRS, DMTN, MDH2, HMGB2, KDM1A, SKI, NBR1, MCL1, FABP1, HMGCS1, GDI2, IMPA1,
TTI1, RPP25L, PDXDC1, ZNF76, C2orf68, CASC3, MRPL44, CYGB, TBL1XR1, SERPINA11, SYNJ2BP-COX16, PPP1R35, PYROXD1, OAZ3, DOCK6, TSN, ALKBH4, IDH3G, CISD2, RRP15, RACK1, MC3R, SYNRG, CTNNB1, PPP2CB,
TEX38, SLX9, CRKL, TIMM50, ARID4A, NME7, USP21, MAN1A1, ING2, GPN1, CELSR1, ZHX1, ATN1, RAD9B, FAAP24, HCFC1, B3GALT6, ONECUT2, GSPT1, SSBP1, CNP, HAPSTR1, SUMF1, RHOBTB3, LHFPL4,
RRP8, TMEM39B, FBXO36, VPS33A, HAGHL, SUV39H2, POP1, TYMP, NHERF2, DIXDC1, SLC8A2, FAHD2A, ZNF484, TERF1, MC5R, EHD1, WDR24, ACP2, SEC23A, HERPUD2, RPL11, C8G, TPM4, DPH6, RPL27A,
LRSAM1, AP4M1, OPRM1, HSD17B2, WSB2, KMT2C, PSMG2, RPUSD4, ZNF385A, GLT8D2, PUS10, PPP4C, CTU2, L2HGDH, CAPZA2, FBXL13, CINP, STAU2, RNF34, METTL5, PM20D2, TRNP1, RGS10, TJP3, CBX4,
TRIB3, ATP5MC2, SETD6, CCND3, SCAF11, RUVBL1, RNF7, NSUN5, MID1IP1, SLC22A11, TPT1, ZNF219, LSM11, TUBB3, TIMM8A, RIBC1, GLB1L, PURB, C8orf82, PCBP1, SNX10, AKAP3, YLPM1, USP7, TOR1AIP2,
MEAF6, NXN, ZNF569, STOML2, FGFR1, TECPR2, MTLN, MANF, ZKSCAN8, GANC, ZGRF1, NDUFS7, DCUN1D2, RAMP1, RABGGTA, NOLC1, NELFB, IKZF4, AUP1, TASOR2, TDP1, NABP1, SURF6, GPS1, ORC2,
NR2C2, DDIT3, VCF1, XPO1, WDR90, HPCAL1, MFSD6, HOMER1, GPT, SRSF2, ITIH1, CPSF3, TMEM115, SMAD2, GFM1, FKBP2, PNPLA4, CCDC12, CUEDC1, GATAD2A, CA10, FBN3, ZNHIT3, PUM1, TKT,
TOB2, LRPAP1, UCP2, UNC45A, KIAA0319, THADA, PPP6R3, TBC1D22A, GRINA, PIP4P2, BICRAL, HCFC2, MAVS, ZNF2, ELL3, CREB3L4, MTCL2, PAN3, CSAD, ATF7IP2, COMT, RFLNA, PTEN, ZNF511-PRAP1, FASTKD2,
PHF11, SMTN, SLC37A3, CADPS, PLK2, ACSF3, ZHX1-C8orf76, CD37, FUS, GAPVD1, DONSON, TTL, SDF2, SSUH2, INTS12, MAP2K7, RBSN, QPCTL, XYLB, SLC36A4, CBX2, IPO8, PDE4C, PKDCC, RNF220,
CEPT1, POU2F2, ZNF570, SHF, ZNF664, PALB2, GART, SMARCAL1, CORO2A, EFNA1, RNF126, MTMR10, PEX12, C2orf76, SYNJ1, NES, NXPH1, CNKSR3, CIAO2B, OGFOD2, EPG5, HNRNPDL, TP53I13, ASB1, LMNA,
PKM, GPR156, TIMM29, LRRC71, SGO2, SART1, LTBP1, HSF4, PA2G4, ODAD3, NOS3, POLR3G, CNIH2, CXXC5, WDR25, GGACT, NCOA2, ARMC8, CDC42EP3, POC1B, MRPL30, CNNM2, PYM1, TMEM50B, PPAT,
ZSCAN16, DLST, EEF1AKMT2, ARL8A, C4orf36, UPF3A, NEK9, THAP1, ARF6, RABAC1, TRMT6, KMT2B, RREB1, NAA35, ANP32A, EFNA3, CAMK2G, COX7B, KHK, AMFR, ZCWPW2, FTL, GPRC5C, RHOB, ALDH1L1,
LONRF3, SZRD1, POLR3D, CSTF3, MRPL21, PCNX3, GLRX2, INTS1, NDUFS3, TCHP, LRP4, ZNF862, FCF1, ABCB9, CCNC, COPS6, PSME4, CPSF6, WTIP, ARHGAP26, SMARCD2, MARF1, C19orf47, PIM3, CFL1,
TBC1D14, SIN3A, METTL9, HNRNPLL, ZNF34, KAT14, MOSPD2, MND1, ZNF511, POLM, ZNF84, UBXN4, RAB11FIP5, RBM12, MAPK6, CYREN, ECE1, EIF6, ZC3H11A, DNAJB11, ENOSF1, SRP9, TSR3, GRIN1, PCMTD2,
RBBP9, STK33, MED15, WHR1, SNX29, NUBP1, DGKE, DPP8, ITPR1, MC1R, SLC35H1

Transcription factor: ZBTB25 (zinc finger and BTB domain containing 25)
